purine nucleoside transmembrane transporter activity
Rattus norvegicus, Gene Ontology annotations

Enables the transfer of a purine nucleoside, a purine base covalently bonded to a ribose or deoxyribose sugar, from one side of a membrane to the other.

Identifier: GO:0015211
Parent terms: is a nucleoside transmembrane transporter activity
Child terms with annotated genes: S-adenosyl-L-methionine:S-adenosyl-L-homocysteine antiporter activity (1)
Aspect: molecular function
Evidence codes: IBA biological aspect of ancestor; IEA electronic annotation; ISO sequence orthology

Genes annotated directly (5):
- LOC120101643 (sodium/nucleoside cotransporter 2-like): enables, IBA
- LOC120101644 (sodium/nucleoside cotransporter 2-like): enables, IBA
- Slc28a2 (solute carrier family 28 member 2): enables, IBA; ISO
- Slc29a1 (solute carrier family 29 member 1): enables, IEA; ISO
- Slc29a2 (solute carrier family 29 member 2): enables, ISO

Further genes annotated to more specific terms (1):
- Slc25a26 (solute carrier family 25 member 26)
